Gene set: LINC01771
Species: Homo sapiens
Database: Enrichr library lncHUB lncRNA Co-Expression
Set type: genes whose expression correlates most with the named gene across public RNA-seq samples
Resource: https://amp.pharm.mssm.edu/lnchub/

Genes (100):
- AKAIN1 (A-kinase anchor inhibitor 1)
- AP3B2 (adaptor related protein complex 3 subunit beta 2)
- ARHGAP25 (Rho GTPase activating protein 25)
- ATP1A3 (ATPase Na+/K+ transporting subunit alpha 3)
- ATP6V1B2 (ATPase H+ transporting V1 subunit B2)
- BLK (BLK proto-oncogene, Src family tyrosine kinase)
- BORCS8-MEF2B (BORCS8-MEF2B readthrough)
- CACNA1B (calcium voltage-gated channel subunit alpha1 B)
- CAMK2B (calcium/calmodulin dependent protein kinase II beta)
- CAMK4 (calcium/calmodulin dependent protein kinase IV)
- CARMIL2 (capping protein regulator and myosin 1 linker 2)
- CD19 (CD19 molecule)
- CD22 (CD22 molecule)
- CD37 (CD37 molecule)
- CD79A (CD79a molecule)
- CDK5R2 (cyclin dependent kinase 5 regulatory subunit 2)
- CELF3 (CUGBP Elav-like family member 3)
- CELF4 (CUGBP Elav-like family member 4)
- CHGB (chromogranin B)
- CHRNB2 (cholinergic receptor nicotinic beta 2 subunit)
- CLEC17A (C-type lectin domain containing 17A)
- CLECL1 (C-type lectin like 1)
- CNR2 (cannabinoid receptor 2)
- CORO1A (coronin 1A)
- CSK (C-terminal Src kinase)
- DGKK (diacylglycerol kinase kappa)
- DISP2 (dispatched RND transporter family member 2)
- DTX1 (deltex E3 ubiquitin ligase 1)
- DYNC1I1 (dynein cytoplasmic 1 intermediate chain 1)
- ELAVL4 (ELAV like RNA binding protein 4)
- ENO2 (enolase 2)
- FAIM2 (Fas apoptotic inhibitory molecule 2)
- FBXO41 (F-box protein 41)
- FCRL2 (Fc receptor like 2)
- FCRL3 (Fc receptor like 3)
- FCRL5 (Fc receptor like 5)
- FRRS1L (ferric chelate reductase 1 like)
- GABRG2 (gamma-aminobutyric acid type A receptor subunit gamma2)
- GPR22 (G protein-coupled receptor 22)
- GPRASP1 (G protein-coupled receptor associated sorting protein 1)
- HCN1 (hyperpolarization activated cyclic nucleotide gated potassium channel 1)
- HNRNPUL2-BSCL2 (HNRNPUL2-BSCL2 readthrough (NMD candidate))
- IDS (iduronate 2-sulfatase)
- IL21R (interleukin 21 receptor)
- INA (internexin neuronal intermediate filament protein alpha)
- INPP5F (inositol polyphosphate-5-phosphatase F)
- JAKMIP1 (janus kinase and microtubule interacting protein 1)
- JPH4 (junctophilin 4)
- KBTBD8 (kelch repeat and BTB domain containing 8)
- KCNQ2 (potassium voltage-gated channel subfamily Q member 2)
- KIF1A (kinesin family member 1A)
- KLHL6 (kelch like family member 6)
- L1CAM (L1 cell adhesion molecule)
- LRP8 (LDL receptor related protein 8)
- MAP4K1 (mitogen-activated protein kinase kinase kinase kinase 1)
- MAP4K2 (mitogen-activated protein kinase kinase kinase kinase 2)
- MEF2B (myocyte enhancer factor 2B)
- MS4A1 (membrane spanning 4-domains A1)
- MYT1L (myelin transcription factor 1 like)
- NAP1L5 (nucleosome assembly protein 1 like 5)
- NAPB (NSF attachment protein beta)
- NIBAN3 (niban apoptosis regulator 3)
- NSG2 (neuronal vesicle trafficking associated 2)
- P2RX5 (purinergic receptor P2X 5)
- PAX5 (paired box 5)
- POU2AF1 (POU class 2 homeobox associating factor 1)
- POU2F2 (POU class 2 homeobox 2)
- PPP1R16B (protein phosphatase 1 regulatory subunit 16B)
- PRKCE (protein kinase C epsilon)
- RAB39B (RAB39B, member RAS oncogene family)
- RAB3C (RAB3C, member RAS oncogene family)
- RIMBP2 (RIMS binding protein 2)
- RIMS3 (regulating synaptic membrane exocytosis 3)
- RUNDC3A (RUN domain containing 3A)
- SCG2 (secretogranin II)
- SCN3B (sodium voltage-gated channel beta subunit 3)
- SLC24A2 (solute carrier family 24 member 2)
- SLC8A2 (solute carrier family 8 member A2)
- SP140 (SP140 nuclear body protein)
- ST8SIA3 (ST8 alpha-N-acetyl-neuraminide alpha-2,8-sialyltransferase 3)
- STMN2 (stathmin 2)
- STXBP1 (syntaxin binding protein 1)
- SVOP (SV2 related protein)
- SYNGR3 (synaptogyrin 3)
- SYP (synaptophysin)
- SYT4 (synaptotagmin 4)
- TAGLN3 (transgelin 3)
- TCEAL6 (transcription elongation factor A like 6)
- TLR9 (toll like receptor 9)
- TMEM130 (transmembrane protein 130)
- TMEM179 (transmembrane protein 179)
- TNFRSF13B (TNF receptor superfamily member 13B)
- TNFRSF13C (TNF receptor superfamily member 13C)
- TUB (TUB bipartite transcription factor)
- UCHL1 (ubiquitin C-terminal hydrolase L1)
- UNC13A (unc-13 homolog A)
- UNC80 (unc-80 subunit of NALCN channel complex)
- WDFY4 (WDFY family member 4)
- YPEL4 (yippee like 4)
- ZC3H12D (zinc finger CCCH-type containing 12D)
